Disease: congenital myopathy with reduced type 2 muscle fibers
Species: Homo sapiens
Database: GenCC gene-disease validity submissions
Identifier: MONDO:0034109

Genes (1):
- MYL1 (myosin light chain 1): limited (autosomal recessive, Ambry Genetics); limited (unknown, Labcorp Genetics (formerly Invitae)) PMID:30215711; supportive (autosomal recessive, Orphanet) PMID:30215711; moderate (autosomal recessive, G2P) PMID:30215711 PMID:40488356; 1 more
